GO term: regulation of fertilization
Species: Homo sapiens
Database: Gene Ontology annotations
Description: Any process that modulates the rate, frequency or extent of fertilization. Fertilization is the union of gametes of opposite sexes during the process of sexual reproduction to form a zygote. It involves the fusion of the gametic nuclei (karyogamy) and cytoplasm (plasmogamy).
Identifier: GO:0080154
Parent terms: is a regulation of reproductive process
Regulates: regulates fertilization
Child terms with annotated genes: negative regulation of fertilization (7); positive regulation of fertilization (5)
Aspect: biological process
Evidence codes: IEA electronic annotation; ISS sequence or structural similarity

Genes annotated directly (5):
- WEE2 (WEE2 oocyte meiosis inhibiting kinase): involved in, IEA
- FAM170B (family with sequence similarity 170 member B): involved in, ISS
- RNASE10 (ribonuclease A family member 10 (inactive)): involved in, ISS
- INTS13 (integrator complex subunit 13): involved in, ISS
- PLCB1 (phospholipase C beta 1): involved in, ISS; IEA

Further genes annotated to more specific terms (12):
ASTL, CCDC87, CFAP69, LHFPL2, MYH9, NLRP5, PLAT, PRDM9, PRSS37, ZP1, ZP2, ZP4
